Epidermolysis bullosa
Homo sapiens, Enrichr library Rare Diseases AutoRIF Gene Lists

Set type: genes associated with a disease
Resource: https://amp.pharm.mssm.edu/geneshot/

Genes (151):
FURIN, SP1, MYC, NF1, GAA, ITCH, S100A9, CXCL10, C2, CD163, PPOX, LAD1, TGFB1, PNP, CD68, IL10, HLA-DRB1, RAC1, FERMT1, FLII, STS, TNF, FN1, ABO, STAR,
PALM, GDA, POMC, LAT, SCD, APC, MSC, LPP, C3, KRT1, KRT18, KY, CDA, JUP, DSP, UBC, ITGA6, TF, TGFB3, KRT8, PLEC, PTH, CCL2, ATM, KRT10,
CGA, DSG3, LAMB3, IDE, TP63, HP, CAD, TGM1, CASP1, C4B, REN, KRT14, TYR, PAPPA, MMP1, C7, F3, FREM2, NFKBIA, MR1, EBP, CA2, FOXP3, KRT15, ITGB4,
CCN2, EPCAM, CD4, KLHL24, SRC, EGF, CD151, KRT9, C5, EXPH5, CASP8, GAN, SLCO1B3, FRAS1, PGD, DMD, CXCL1, KRT5, LAMC1, BAD, CAST, DST, COL18A1, DSC2, POLE,
TGM5, CD34, LAMC2, C5AR1, NPS, FBN1, MMP9, GPT, FLG, ITGA3, FREM1, CEACAM5, IL18, AFP, C6, LAMA3, HMGB1, COL4A5, MAL, AGA, CXCL12, CCL27, PKP1, EGFR, COL17A1,
MTM1, S100A8, COL7A1, COL1A1, COIL, TG, NMS, PTK2, SYK, CXCR4, SACS, UCHL1, CDC42, CD19, VWF, CXCR2, KIT, MMP7, CD1B, RHO, MSN, DSG1, HBEGF, NEB, ADAM17,
CSTA
